# negative regulation of transmembrane receptor protein serine/threonine kinase signaling pathway (GO:0090101)

Organism: Caenorhabditis elegans
Source: WormEnrichr library GO Biological Process AutoRIF Predicted zscore
Set type: genes predicted for the term from their co-expression with genes already linked to it

Genes (200):
lsy-2, epg-9, Y54G11A.9, gnrr-2, pqn-53, T19H5.4, igcm-3, pkn-1, epg-7, pha-4, chd-7, bet-2, nsy-1, taf-3, asd-1, jmjd-2, hmg-1.1, EEED8.15, pbrm-1, ekl-4, C09E7.4, dpy-21, T23C6.4, cec-1, C56E6.2,
C06A6.2, fbxc-51, kal-1, lin-26, F59C12.3, hmg-1.2, F46H5.2, tres-1, hil-3, sdn-1, elt-1, K04B12.2, attf-2, cst-1, cyd-1, cdl-1, mbk-2, rab-14, T05H4.11, nhr-46, chdp-1, R04E5.8, hmg-11, ain-1, dpy-27,
efhd-1, unc-62, ceh-38, baz-2, ztf-29, F09C8.2, Y37E11AM.2, let-418, jamp-1, swan-2, dnj-14, cht-1, C40A11.2, mnp-1, lin-66, cit-1.2, elof-1, T22B7.4, ksr-1, cls-3, epn-1, inx-3, C35E7.5, epc-1, C14A11.9,
pix-1, inx-2, egl-27, M01B2.10, ceh-20, R10E4.1, hpl-1, eya-1, F52G3.1, lsy-12, sto-1, C05E11.3, F13C5.2, F57G12.1, syx-3, sys-1, F20C5.6, tag-120, F48F7.6, ceh-58, daf-1, K10C3.4, obr-3, bet-1, cdc-14,
C16H3.3, ceh-16, swsn-7, dct-1, swsn-3, nra-3, sex-1, dpff-1, C06E1.1, his-24, ebax-1, ags-3, ZK484.3, hrpa-1, lgg-2, bath-9, sek-3, cdc-25.2, T26C12.3, F41E6.5, pqn-39, T23F11.4, rsp-4, die-1, ceh-86,
hpk-1, R11G1.7, cec-8, rnp-1, dpy-22, pptr-1, C34F6.9, F31E8.4, sam-4, tam-1, lsy-22, F57A8.1, F54E7.9, F35A5.8, cbp-1, coh-1, F52D10.2, nfyb-1, T24B8.3, spat-3, let-526, Y49A10A.2, mig-2, skr-21, C33D9.6,
F36D4.5, irx-1, miz-1, gldi-4, T09B4.5, htz-1, wnk-1, dsh-1, mec-8, his-72, nrd-1, F33E2.5, arrd-4, gei-4, F31A3.5, flcn-1, let-607, ubc-3, hlh-2, let-19, skr-19, nova-1, F38B7.3, fox-1, ZK1053.4,
atg-18, plr-1, E02D9.1, ldb-1, F54D5.5, C05D9.7, pqn-21, cey-1, goa-1, cks-1, arx-6, flwr-1, kin-19, alg-2, atf-6, puf-9, arf-1, C52B9.8, T28F4.1, sto-4, R02D5.1, unc-84, atz-1, swsn-4, swsn-1
